# Pancreatic ductal adenocarcinoma

Organism: Homo sapiens
Source: miEAA, MNDR precursor

microRNAs (66):
hsa-mir-148b, hsa-let-7f-2, hsa-mir-216b, hsa-mir-98, hsa-mir-210, hsa-mir-377, hsa-mir-145, hsa-mir-203a, hsa-let-7d, hsa-mir-192, hsa-mir-212, hsa-mir-506, hsa-mir-130b, hsa-mir-15a, hsa-mir-494, hsa-let-7c, hsa-mir-224, hsa-mir-337, hsa-mir-637, hsa-mir-221, hsa-let-7f-1, hsa-mir-200a, hsa-mir-18a, hsa-mir-107, hsa-mir-196b,
hsa-mir-675, hsa-mir-148a, hsa-let-7a-2, hsa-mir-200b, hsa-mir-34a, hsa-mir-663a, hsa-mir-143, hsa-mir-205, hsa-mir-155, hsa-mir-375, hsa-mir-146a, hsa-mir-31, hsa-mir-448, hsa-mir-194-1, hsa-mir-223, hsa-let-7b, hsa-mir-9-1, hsa-mir-541, hsa-mir-27a, hsa-mir-96, hsa-mir-21, hsa-let-7e, hsa-mir-16-1, hsa-mir-141, hsa-let-7a-3,
hsa-mir-222, hsa-mir-126, hsa-mir-217, hsa-mir-150, hsa-let-7g, hsa-mir-27b, hsa-mir-144, hsa-mir-198, hsa-mir-10b, hsa-mir-29c, hsa-mir-186, hsa-let-7a-1, hsa-mir-93, hsa-mir-376a-1, hsa-let-7i, hsa-mir-200c
